Apoptosis
Homo sapiens, Harmonizome dataset Reactome Pathways 2024

Link: https://reactome.org/PathwayBrowser/#/R-HSA-109581
Set type: pathway
Association: protein-pathway associations from curated pathways
Measurement: association by literature curation

Genes (166):
ACIN1, ADD1, ADRM1, AKT1, AKT2, AKT3, APAF1, APC, APIP, APPL1, ARHGAP10, AVEN, BAD, BAK1, BAX, BBC3, BCAP31, BCL2, BCL2L1, BCL2L11, BID, BIRC2, BMF, BMX, C1QBP,
CARD8, CASP3, CASP6, CASP7, CASP8, CASP9, CD14, CDH1, CDKN2A, CFLAR, CLSPN, CTNNB1, CYCS, DAPK1, DAPK2, DAPK3, DBNL, DCC, DFFA, DFFB, DIABLO, DNM1L, DSG1, DSG2, DSG3,
DSP, DYNLL1, DYNLL2, E2F1, FADD, FAS, FASLG, FNTA, GAS2, GSDMD, GSDME, GSN, GZMB, H1-0, H1-1, H1-2, H1-3, H1-4, H1-5, HMGB1, HMGB2, KPNA1, KPNB1, LMNA, LMNB1,
LY96, MAGED1, MAPK1, MAPK3, MAPK8, MAPT, NMT1, OCLN, OMA1, OPA1, PAK2, PKP1, PLEC, PMAIP1, PPP1R13B, PPP3CC, PPP3R1, PRKCD, PRKCQ, PSMA1, PSMA2, PSMA3, PSMA4, PSMA5, PSMA6,
PSMA7, PSMB1, PSMB2, PSMB3, PSMB4, PSMB5, PSMB6, PSMB7, PSMC1, PSMC2, PSMC3, PSMC4, PSMC5, PSMC6, PSMD1, PSMD11, PSMD12, PSMD13, PSMD14, PSMD2, PSMD3, PSMD6, PSMD7, PSMD8, PTK2,
RIPK1, ROCK1, RPS27A, SATB1, SEM1, SEPTIN4, SFN, SPTAN1, STAT3, STK24, STK26, TFDP1, TFDP2, TICAM1, TICAM2, TJP1, TJP2, TLR4, TNFRSF10A, TNFRSF10B, TNFSF10, TP53, TP53BP2, TP63, TP73,
TRADD, TRAF2, UACA, UBA52, UBB, UBC, UNC5A, UNC5B, VIM, XIAP, YWHAB, YWHAE, YWHAG, YWHAH, YWHAQ, YWHAZ
